Roberts syndrome
Homo sapiens, Alliance of Genome Resources disease annotations

A syndrome characterized by tetraphocomelia, craniofacial anomalies, growth retardation, intellectual disability, and cardiac and renal abnormalities that has material basis in homozygous or compound heterozygous mutation in the ESCO2 gene on chromosome 8p21.1.

Identifier: DOID:5325
Synonyms: Appelt-Gerken-Lenz syndrome; hypomelia hypotrichosis facial hemangioma syndrome; long bone deficiencies associated with cleft lip-palate; pseudothalidomide syndrome; RBS; Roberts-SC phocomelia syndrome
Parent terms: is a autosomal recessive disease; is a syndrome; is a Ectromelia; is a Hypertelorism; is a Craniofacial Abnormalities
Evidence codes: IAGP association of genotype and phenotype; IEA electronic annotation

Associated genes (6):
- RAD21 (RAD21 cohesin complex component): implicated via orthology, IEA based on MCD1 (Sce)
- ESCO1 (establishment of sister chromatid cohesion N-acetyltransferase 1): implicated via orthology, IEA based on ECO1 (Sce)
- ESCO2 (establishment of sister chromatid cohesion N-acetyltransferase 2): implicated, IAGP PMID:15821733; IAGP PMID:18186147; IAGP | implicated via orthology, IEA based on ECO1 (Sce), esco2 (Dre)
- SEC23A (SEC23 homolog A, COPII component): implicated via orthology, IEA based on SEC23 (Sce)
- SEC23B (SEC23 homolog B, COPII component): implicated via orthology, IEA based on SEC23 (Sce)
- RAD21L1 (RAD21 cohesin complex component like 1): implicated via orthology, IEA based on MCD1 (Sce)
